Transcription factor: ZNF304 (zinc finger protein 304)
Species: Homo sapiens
Database: ChEA3 tissue library, urinary
Content: genes co-expressed with the factor in samples of this tissue

Co-expressed genes (300):
ZNF845, ZNF256, RRN3, BTBD3, ZNF416, MFAP3, ZNF322, CSNK2A1, ZKSCAN2, ZNF805, ZNF211, ANKRD18EP, ZNF614, ZNF525, ELOA, ZSCAN32, ZNF749, FEM1B, ALG10, PALB2, ZNF816, ZNF550, CERS6, KDM4A, RBM12,
C3orf38, ADO, ZNF317, RP1-152L7.5, ZNF420, CASP8AP2, RBAK, ZNF761, ZNF468, THAP12, ZNF134, SPIN4, GNPNAT1, ZNF57, CTD-3138B18.4, ZNF543, ZRANB1, KCTD20, ZNF137P, LRRC37A17P, API5, NUP50, ZNF146, WRN, OBI1,
TMEM167A, MIER3, ZNF41, LRRC37A16P, ZNF518A, POT1, HSPA14, ZNF551, ZNF417, ARK2N, ARL5B, ZNF12, CTD-2116N17.1, KLHL42, BEND3, JADE3, ZNF607, ULK4P3, ZNF816-ZNF321P, ZNF337, LL22NC03-80A10.6, DCTN5, ZNF813, TRMT5, EXD2,
RBM12B, AASDHPPT, NUS1, ZNF776, ZNF260, STARD5, RNF2, ZNF518B, EIF4B, KLRA1P, UNC119B, EIF2S3, ZFP90, ZBTB33, HMGN4, NBPF3, PANK3, BMS1, RP11-15H20.8, ZNF45, ZNF629, ERCC8, ZNF649, CCNT1, ORC3,
ZNF510, BEND3P3, NFYA, PGGT1B, CSNK1A1, PARP16, ZNF23, POFUT1, PARG, ZNF507, LRRC8B, MTERF1, ZNF28, ASB7, RIOX1, SLC30A5, ZBTB39, CTD-2331H12.8, ZNF267, SOCS4, SMAD5, SPTY2D1, RP11-27I1.4, ZNF180, ZNF512,
AMMECR1L, FBXW8, PTPN9, SHQ1, ZNF410, GAPDHS, TMED7-TICAM2, ZIK1, CCSAP, LA16C-306E5.2, IQCH, TUBGCP3, GRPEL2, OR2C3, YAP1, DCP2, ZNF699, DUXAP8, NARS2, PPP4R2, EIF2AK3, ATXN7L3B, ERI2, ULK4P2, AMOTL1,
RP11-618P13.1, CTD-2583A14.9, ZNF473, ZNF569, RPSAP41, ZNF140, POLR2B, NBPF1, RPL7P42, ZFP62, USP10, ZBTB34, ADAM21, TDH, CUL5, AC243587.1, HMGN2P5, GLUD1P3, PDPR, ALX3, ZBED4, CPSF1P1, CSNK1G1, ANKRD40, FAM168A,
NUDT21, ZNF772, MRPS31P4, ATMIN, C3orf80, ZCCHC18, IMPA1, BMS1P3, PARGP1, ZBTB1, CHSY3, PIK3R4, ZNF254, RAB11FIP2, ZNF596, OR7E12P, ZNF778, GTF3C2, FAM86HP, CRKL, GUCY2C, AGAP10P, TSSK2, AC093724.2, AC003002.6,
ZNF343, OCRL, FAM20B, STRIP1, ALG10B, AQR, MYOT, ZNRF2P2, ZNF112, RP11-1280N14.3, ZNF75D, NDUFV2P1, ZNF443, TBC1D2B, SMURF2P1, SIX4, ZNF718, ADNP2, CIBAR1, TAOK1, MISFA, ZNF92, CBLL1, ULK4P1, GTF3C4,
PLEKHA8, TEX21P, AGAP14P, B4GALT6, BMS1P21, ZNF613, ZNF138, RP11-96L14.7, FAM91A1, BMS1P2, RP11-145E5.5, RAB40A, MSH6, TMEM260, WDR82, C2orf69, RP11-458D21.5, AF011889.5, ADAM20P1, DHX57, CHML, MRPL35P3, ZNF174, DIS3L, RP11-55J15.2,
TAS2R12P, YTHDF3, ZBTB32, FASTKD5, ZNF664, PDXDC1, MORC2, RP11-266K4.1, RAET1G, RP1-302G2.5, KCNJ4, SMIM13, RFPL1, ZNF705EP, AC006116.27, RP11-113D6.10, RP11-1223D19.2, RP11-1277A3.2, RRN3P2, RP11-77K12.5, CTC-295J13.3, RP11-697N18.3, SLC39A9, FAM90A2P, H3P4,
RP11-508N22.9, LDHAL6FP, SMG8, ZSCAN9, PDK3, AP002884.2, AC055876.1, FAM86FP, FBXO28, RFPL3S, SLC25A1P5, RP11-343C2.9, PTPN11, WASHC5, SPTLC1P1, AC092835.2, CCDC192, TMPO, ZMYM4, ZKSCAN8, SUGT1P1, SIKE1, CTD-2313N18.7, MIPEPP3, RP11-844P9.2
